Organism: Xenopus tropicalis
Source: Gene Ontology annotations
Aspect: biological process
Evidence codes: ISS sequence or structural similarity

Genes annotated directly (2):
- fmr1 (fragile X messenger ribonucleoprotein 1): acts upstream of or within, ISS
- alkbh5 (alkB homolog 5, RNA demethylase): acts upstream of or within, ISS

Further genes annotated to more specific terms (166):
abraxas1, abraxas2, abt1, acta1, actn1, arhgef10, atxn2, atxn2l, aup1, aurka, aurkb, batf2, bccip, birc5l, brix1, bscl2, c2cd3, ccdc57, ccp110, cdca9, cdk5rap2, cds1, cds2, cenpc, cenph,
cenphl, cenpi, cenpk, cenpn, cenpo, cenpp, cenpt, cenpw, cenpx, cep152, cep44, cep63, cetn2, cetn4, clasp1, cntrob, cpap, csrp1, csrp2, csrp3, ctnnd1, ddx28, ddx6, deup1, dlgap5,
edc3, efl1, eif6, eral1, fhod3, fitm1, fitm2, flii, g3bp1, g3bp2, gtpbp10, haus1, haus2, haus3, haus4, haus5, haus6, haus7, incenp, itgb3bp, kash5, KIAA0753, kif11, kif20b, kif23,
kif3b, kntc1, krt8, lmod2, lmod3, LOC100488859, lsm3, lsm4, lzts2, map10, map9, mapre1, mapre2, mapre3, mcidas, mdn1, mis12, mis18a, mrm2, mrto4, mterf3, mterf4, mtg1, mybpc1, mybpc2,
mybpc3, mybph, myl9, mylk3, myom1, myom2, myom3, mzt1, nasp, ndc80, nebl, nek2, neurl2, ngrn, nip7, nop53, nrap, oip5, patl2, pgm5, plk4, poc1b, ppp2r1a, ppp2r1b, prc1,
prc1.2, pwp2, racgap1, racgap1.2, rbm14, rcc1l, rpf2, rps14, rps28, rpsa, rrp7a, rttn, sac3d1, sass6, sass6l, sbds, snx25, spice1, tcap, tcp10l2, TGas113e22.1, tmod2, tmod3, tnnt1, tnnt2,
tnnt3, tpx2, ttn, tubgcp2, tubgcp3, tubgcp4, tubgcp5, tubgcp6, wdr62, wdr90, XB5889096, ythdf1, zfyve1, zfyve1l, znf207, znf574

GO term: membraneless organelle assembly
The aggregation, arrangement and bonding together of a set of components to form a non-membrane-bounded organelle.
Identifier: GO:0140694
Synonyms: non-membrane-bounded organelle assembly; non-membrane-bounded organelle formation; non-membrane-enclosed organelle assembly; non-membrane-enclosed organelle formation
Parent terms: is a organelle assembly
Child terms with annotated genes: myofibril assembly (33); P-body assembly (5); cytoplasmic stress granule assembly (7); ribosome assembly (25); spindle assembly (47); kinetochore assembly (19); centriole assembly (24); lipid droplet formation (8)
